Organism: Danio rerio
Source: FishEnrichr library GO Biological Process 2018
Set type: genes annotated to a Gene Ontology biological process

Genes (43):
- smtla (somatolactin alpha)
- si:dkey-246i14
- hbegfa (heparin binding EGF like growth factor a)
- zic5 (Zic family zinc finger 5)
- e2f7 (E2F transcription factor 7)
- klf4 (KLF transcription factor 4)
- prok1 (prokineticin 1)
- rasa1a (RAS p21 protein activator (GTPase activating protein) 1a)
- tnk2a (tyrosine kinase, non-receptor, 2a)
- prok2 (prokineticin 2)
- smtlb (somatolactin beta)
- efna3b (ephrin A3b)
- romo1 (reactive oxygen species modulator 1)
- stat3 (signal transducer and activator of transcription 3 (acute-phase response factor))
- trim71 (tripartite motif containing 71, E3 ubiquitin protein ligase)
- srms (src-related kinase lacking C-terminal regulatory tyrosine and N-terminal myristylation sites)
- nrp1a (neuropilin 1a)
- ghra (growth hormone receptor a)
- bricd5 (BRICHOS domain containing 5)
- mib1 (MIB E3 ubiquitin protein ligase 1)
- ccng2 (cyclin G2)
- pik3r2 (phosphoinositide-3-kinase, regulatory subunit 2 (beta))
- epob (erythropoietin b)
- epgn (epithelial mitogen homolog (mouse))
- vegfc (vascular endothelial growth factor c)
- foxo6b (forkhead box O6 b)
- hbegfb (heparin binding EGF like growth factor b)
- epoa (erythropoietin a)
- hck (HCK proto-oncogene, Src family tyrosine kinase)
- foxo6a (forkhead box O6 a)
- pik3r3a (phosphoinositide-3-kinase, regulatory subunit 3a (gamma))
- nedd9 (neural precursor cell expressed, developmentally down-regulated 9)
- si:ch73-206d17
- ccng1 (cyclin G1)
- si:ch211-261n11
- vegfd (vascular endothelial growth factor D)
- si:dkey-23c22
- id2a (inhibitor of DNA binding 2a)
- atp6v1f (ATPase H+ transporting V1 subunit F)
- sh3bp4a (SH3-domain binding protein 4a)
- si:ch211-253b8
- lck (LCK proto-oncogene, Src family tyrosine kinase)
- pik3r3b (phosphoinositide-3-kinase, regulatory subunit 3b (gamma))

Gene set: fynb
